# SOX21 (SRY-box transcription factor 21)

Organism: Homo sapiens
Source: TransmiR v3, ChIP-seq

Level 1: binding at a predicted promoter (2):
hsa-mir-3648-2, hsa-mir-10396a
